Organism: Homo sapiens
Source: HGNC gene groups

Members (11):
SMO, FZD4, FZD5, FZD1, FZD7, FZD9, FZD2, FZD10, FZD6, FZD3, FZD8

Gene group: G protein-coupled receptors, Class F frizzled (FZD)
Frizzled is a family of G protein-coupled receptor proteins that serve as receptors in the Wnt signaling pathway and other signaling pathways.
Identifier: HGNC group 286
Parent terms: subgroup of G protein-coupled receptors
